Organism: Homo sapiens
Source: Harmonizome dataset GO Biological Process Annotations 2025
Set type: biological process
Association: gene-biological process associations from curated gene annotations
Measurement: association by literature curation

Genes (8):
TBX20, NOTCH1, NKX2-6, BMP7, DLL4, BMP2, TBX5, BMP5

Set: pericardium development
The process whose specific outcome is the progression of the pericardium over time, from its formation to the mature structure. The pericardium is a double-walled sac that contains the heart and the roots of the aorta, vena cava and the pulmonary artery. (Gene Ontology, GO_0060039)
Link: http://amigo.geneontology.org/amigo/term/GO:0060039
